Organism: Drosophila melanogaster
Source: Gene Ontology annotations
Aspect: biological process
Evidence codes: IBA biological aspect of ancestor

Genes annotated directly (1):
- Stacl (Stac-like): involved in, IBA

Further genes annotated to more specific terms (2):
Eaat1, fln

GO term: skeletal muscle contraction
A process in which force is generated within skeletal muscle tissue, resulting in a change in muscle geometry. Force generation involves a chemo-mechanical energy conversion step that is carried out by the actin/myosin complex activity, which generates force through ATP hydrolysis. In the skeletal muscle, the muscle contraction takes advantage of an ordered sarcomeric structure and in most cases it is under voluntary control.
Identifier: GO:0003009
Parent terms: is a striated muscle contraction; part of musculoskeletal movement
Child terms with annotated genes: voluntary skeletal muscle contraction (1); regulation of excitatory postsynaptic membrane potential involved in skeletal muscle contraction (1)
